# Mitochondrial complex I deficiency

Organism: Homo sapiens
Source: Harmonizome dataset CTD Gene-Disease Associations
Set type: disease
Association: gene-disease associations by manual literature curation
Measurement: association by literature curation

Genes (14):
FOXRED1, NUBPL, NDUFS6, NDUFS4, NDUFS2, NDUFS1, NDUFA1, NDUFV2, NDUFAF2, NDUFAF3, NDUFAF4, NDUFAF5, NDUFA11, NDUFV1

Link: http://ctdbase.org/detail.go?type=disease&acc=MESH:C537475
